Disease: congenital fibrosis of the extraocular muscles 3A
Species: Xenopus tropicalis
Database: Alliance of Genome Resources disease annotations
Description: A congenital fibrosis of the extraocular muscles that is characterized by a variable phenotype where individuals may not have bilateral involvement, may be able to raise the eyes above midline, or may not have blepharoptosis and that has material basis in heterozygous mutation in the TUBB3 gene on chromosome 16q24.
Identifier: DOID:0081017
Synonyms: CFEOM3A; congenital fibrosis of extraocular muscles 3A, with or without extraocular involvement; FEOM3 LOCUS
Parent terms: is a autosomal dominant disease; is a congenital fibrosis of the extraocular muscles; is a Hereditary Eye Diseases
Evidence codes: IEA electronic annotation

Associated genes (1):
- tubb3 (tubulin beta 3 class III): implicated via orthology, IEA based on TUBB3 (Hsa)
